Curated Gene Ontology annotations of one organism
Evidence codes: EXP inferred from experiment

extracellular region (cellular component, GO:0005576)
- A1XRN2 (Phospholipase A2 inhibitor anMIP): located in, EXP PMID:17071122

Organism: Metlapilcoatlus nummifer
